Organism: Xenopus laevis
Source: Gene Ontology annotations
Aspect: biological process
Evidence codes: IEA electronic annotation

Genes annotated directly (3):
- bmp7.S (bone morphogenetic protein 7, gene 1 S homeolog): acts upstream of or within, IEA
- smad2.L (SMAD family member 2 L homeolog): acts upstream of or within, IEA
- bmp7.L (bone morphogenetic protein 7, gene 1 L homeolog): acts upstream of or within, IEA

Further genes annotated to more specific terms (79):
sox10.S, irx1.L, tes.L, sdc4.L, btf3.S, foxd1.L, snai2.L, fzd3.L, MGC75582.L, elp3.L, irx1.S, klhl12.L, sox10.L, sox8.S, zic2.S, wnt8a.L, zic4.S, phactr4.S, tcf21.L, pax3.L, tshz1.L, zic1.L, fbxl17.L, pbx1.S, stat3.L,
zic4.L, zic1.S, loxl2.L, acta1.L, limd1.L, zic5.S, zic5.L, gdnf.L, fgf8.L, pef1.L, wnt1.L, tbx20.L, acta2.S, kbtbd8.L, sox9.L, nodal1.L, pwwp2b.S, pwwp2a.S, adam11.L, foxd3.L, fgf9.S, gdf3.S, zic3.L, wtip.S, wnt11b.L,
hic1.L, wnt11.S, id3.L, stat3.2.L, olfm1.S, kmt2d.L, foxd3.S, actc1.L, dand5.S, snai1.S, snai2.S, hes4.L, meis1.S, kbtbd8.S, grem1.L, pax7.S, sox8.L, zic2.L, gja1.L, hes4.S, pax7.L, has2.S, sox9.S, pax3.S, twist1.S,
id3.S, pwwp2b.L, wnt3a.S, phactr4.L

GO term: mesenchyme development
The process whose specific outcome is the progression of a mesenchymal tissue over time, from its formation to the mature structure. A mesenchymal tissue is made up of loosely packed stellate cells.
Identifier: GO:0060485
Synonyms: mesenchymal development
Parent terms: is a tissue development; is a animal gross anatomical part developmental process; part of animal organ development
Child terms with annotated genes: paraxial mesoderm development (4); lateral mesoderm development (3); mesenchymal cell differentiation (70); lung-associated mesenchyme development (1); kidney mesenchyme development (1); mesenchyme morphogenesis (6)
